seborrheic dermatitis
Mus musculus, Alliance of Genome Resources disease annotations

A dermatitis that is an inflammatory skin condition resulting in flaky, white to yellowish scales on oily areas such as the scalp or inside the ear, which is caused due to a combination of an over production of skin oil and irritation from a yeast Malassezia furfur. The symptoms include itching, skin lesions and scales, redness, plaques and hair loss.

Identifier: DOID:8741
Synonyms: Dermatitis Seborrheica; Seborrhea; Seborrheic Dermatitides; Seborrhoeic dermatitis; Seborrhoeic eczema; skin seborrheic
Parent terms: is a dermatitis; is a Eczematous Skin Diseases; is a Papulosquamous Skin Diseases; is a sebaceous gland disease
Evidence codes: IEA electronic annotation

Associated genes (2):
- Tlr2 (toll-like receptor 2): implicated via orthology, IEA based on TLR2 (Hsa)
- Cat (catalase): marker via orthology, IEA based on CAT (Hsa)
